KCNJ15 (Homo sapiens): relations recorded in MSigDB transcription factor motif sets

KCNJ15 has its expression controlled by ESR1; FOXF2; FOXO1; FOXO4; GATA1; GATA6; LEF1; LMO2; MYB; PITX2; ZEB1.